Gene class: Elevated expression in deep-layer near-projecting (brain cell type)
Species: Homo sapiens
Database: Human Protein Atlas

Genes (127):
- IL26 (interleukin 26): (cell type enriched, 24.7 nCPM)
- TP53I11 (tumor protein p53 inducible protein 11): (cell type enhanced, 53.0 nCPM)
- CFHR5 (complement factor H related 5): (cell type enriched, 1.2 nCPM)
- BMAL2 (basic helix-loop-helix ARNT like 2): (cell type enhanced, 205.2 nCPM)
- TRIM6 (tripartite motif containing 6): (cell type enhanced, 9.2 nCPM)
- SATB2 (SATB homeobox 2): (group enriched, 363.5 nCPM)
- SATB1 (SATB homeobox 1): (cell type enhanced, 538.4 nCPM)
- BARX2 (BARX homeobox 2): (cell type enhanced, 32.2 nCPM)
- ROBO3 (roundabout guidance receptor 3): (cell type enhanced, 61.6 nCPM)
- RANBP17 (RAN binding protein 17): (cell type enhanced, 611.2 nCPM)
- PTGER3 (prostaglandin E receptor 3): (cell type enhanced, 72.2 nCPM)
- MYH4 (myosin heavy chain 4): (cell type enhanced, 1.6 nCPM)
- MC4R (melanocortin 4 receptor): (cell type enhanced, 15.3 nCPM)
- FSHR (follicle stimulating hormone receptor): (group enriched, 94.2 nCPM)
- KLHL14 (kelch like family member 14): (cell type enhanced, 14.3 nCPM)
- TRHDE (thyrotropin releasing hormone degrading enzyme): (cell type enhanced, 864.7 nCPM)
- TSPAN1 (tetraspanin 1): (cell type enhanced, 4.3 nCPM)
- MYBPHL (myosin binding protein H like): (cell type enhanced, 13.7 nCPM)
- CDHR1 (cadherin related family member 1): (cell type enhanced, 33.6 nCPM)
- ENSG00000285749: (cell type enhanced, 1.1 nCPM)
- MUC3A (mucin 3A, cell surface associated): (cell type enhanced, 2.4 nCPM)
- CYP26A1 (cytochrome P450 family 26 subfamily A member 1): (group enriched, 11.4 nCPM)
- APELA (apelin receptor early endogenous ligand): (group enriched, 3.6 nCPM)
- CES3 (carboxylesterase 3): (cell type enhanced, 17.3 nCPM)
- LMNTD2 (lamin tail domain containing 2): (cell type enhanced, 6.3 nCPM)
- VIPR1 (vasoactive intestinal peptide receptor 1): (cell type enhanced, 65.5 nCPM)
- HMGA2 (high mobility group AT-hook 2): (cell type enhanced, 30.0 nCPM)
- EPS8L2 (EPS8 signaling adaptor L2): (cell type enhanced, 54.6 nCPM)
- SORCS2 (sortilin related VPS10 domain containing receptor 2): (cell type enhanced, 430.6 nCPM)
- ADTRP (androgen dependent TFPI regulating protein): (cell type enhanced, 55.0 nCPM)
- DPY19L1 (dpy-19 like C-mannosyltransferase 1): (cell type enhanced, 375.4 nCPM)
- DAPL1 (death associated protein like 1): (cell type enhanced, 37.4 nCPM)
- SLCO4C1 (solute carrier organic anion transporter family member 4C1): (cell type enhanced, 46.6 nCPM)
- GDF6 (growth differentiation factor 6): (group enriched, 6.6 nCPM)
- EFHD2 (EF-hand domain family member D2): (cell type enhanced, 185.9 nCPM)
- FEZF2 (FEZ family zinc finger 2): (cell type enhanced, 53.8 nCPM)
- CYP26B1 (cytochrome P450 family 26 subfamily B member 1): (group enriched, 39.4 nCPM)
- ASPM (assembly factor for spindle microtubules): (cell type enhanced, 10.4 nCPM)
- WNT7B (Wnt family member 7B): (cell type enhanced, 10.5 nCPM)
- CPNE7 (copine 7): (cell type enhanced, 121.7 nCPM)
- KISS1R (KISS1 receptor): (cell type enhanced, 11.1 nCPM)
- CD200R1L (CD200 receptor 1 like): (cell type enriched, 32.2 nCPM)
- SPMIP5 (sperm microtubule inner protein 5): (cell type enhanced, 7.1 nCPM)
- LINC02203 (long independently transcribed non-coding RNA 2203): (cell type enhanced, 1.7 nCPM)
- TLE4 (TLE family member 4, transcriptional corepressor): (cell type enhanced, 904.6 nCPM)
- ADRA1D (adrenoceptor alpha 1D): (group enriched, 6.0 nCPM)
- ZNF385D (zinc finger protein 385D): (cell type enhanced, 3181.6 nCPM)
- HBE1 (hemoglobin subunit epsilon 1): (cell type enriched, 1.8 nCPM)
- CD36 (CD36 molecule (CD36 blood group)): (group enriched, 201.4 nCPM)
- NXPH3 (neurexophilin 3): (cell type enhanced, 30.0 nCPM)
- PLCXD2 (phosphatidylinositol specific phospholipase C X domain containing 2): (cell type enhanced, 41.4 nCPM)
- GFRA4 (GDNF family receptor alpha 4): (cell type enhanced, 2.0 nCPM)
- LDAF1 (lipid droplet assembly factor 1): (cell type enhanced, 34.7 nCPM)
- PGC (progastricsin): (cell type enhanced, 1.1 nCPM)
- SPATA16 (spermatogenesis associated 16): (cell type enhanced, 5.1 nCPM)
- MOS (MOS proto-oncogene, serine/threonine kinase): (group enriched, 1.3 nCPM)
- PCSK1 (proprotein convertase subtilisin/kexin type 1): (cell type enhanced, 55.9 nCPM)
- SLC15A5 (solute carrier family 15 member 5): (group enriched, 41.9 nCPM)
- MROH2A (maestro heat like repeat family member 2A): (cell type enriched, 12.2 nCPM)
- ASPG (asparaginase): (cell type enhanced, 6.2 nCPM)
- FABP7 (fatty acid binding protein 7): (cell type enhanced, 62.7 nCPM)
- ITGA8 (integrin subunit alpha 8): (cell type enhanced, 437.6 nCPM)
- ENSG00000284931: (cell type enriched, 3.0 nCPM)
- TSHZ3 (teashirt zinc finger homeobox 3): (cell type enhanced, 246.2 nCPM)
- OR56B2 (olfactory receptor family 56 subfamily B member 2): (cell type enhanced, 1.4 nCPM)
- ERFE (erythroferrone): (cell type enhanced, 6.8 nCPM)
- TMEM275 (transmembrane protein 275): (cell type enhanced, 21.2 nCPM)
- DIRAS2 (DIRAS family GTPase 2): (cell type enhanced, 412.1 nCPM)
- RD3 (RD3 regulator of GUCY2D): (cell type enhanced, 3.9 nCPM)
- ADAMTS19 (ADAM metallopeptidase with thrombospondin type 1 motif 19): (cell type enhanced, 404.3 nCPM)
- QRFPR (pyroglutamylated RFamide peptide receptor): (cell type enhanced, 86.2 nCPM)
- SCGB1A1 (secretoglobin family 1A member 1): (cell type enhanced, 3.7 nCPM)
- RFPL2 (ret finger protein like 2): (cell type enhanced, 48.3 nCPM)
- TSHZ2 (teashirt zinc finger homeobox 2): (cell type enhanced, 2575.1 nCPM)
- NMRK2 (nicotinamide riboside kinase 2): (group enriched, 1.9 nCPM)
- HABP2 (hyaluronan binding protein 2): (cell type enhanced, 1.1 nCPM)
- LYZL4 (lysozyme like 4): (cell type enhanced, 2.5 nCPM)
- IQGAP3 (IQ motif containing GTPase activating protein 3): (cell type enhanced, 2.7 nCPM)
- CFHR4 (complement factor H related 4): (cell type enhanced, 2.4 nCPM)
- SOWAHB (sosondowah ankyrin repeat domain family member B): (cell type enhanced, 5.8 nCPM)
- CRYM (crystallin mu): (cell type enhanced, 447.7 nCPM)
- ATP2C2 (ATPase secretory pathway Ca2+ transporting 2): (cell type enhanced, 170.4 nCPM)
- GPR179 (G protein-coupled receptor 179): (cell type enhanced, 12.8 nCPM)
- VWA2 (von Willebrand factor A domain containing 2): (group enriched, 32.3 nCPM)
- FER1L6 (fer-1 like family member 6): (cell type enriched, 38.6 nCPM)
- IL27 (interleukin 27): (cell type enhanced, 1.3 nCPM)
- PRR16 (proline rich 16): (cell type enhanced, 769.9 nCPM)
- PROC (protein C, inactivator of coagulation factors Va and VIIIa): (cell type enhanced, 3.9 nCPM)
- GUCY2D (guanylate cyclase 2D, retinal): (cell type enhanced, 2.1 nCPM)
- SEL1L3 (SEL1L family member 3): (cell type enhanced, 305.2 nCPM)
- PKD2L1 (polycystin 2 like 1, transient receptor potential cation channel): (cell type enhanced, 19.2 nCPM)
- C1orf115 (chromosome 1 open reading frame 115): (cell type enhanced, 50.5 nCPM)
- ATOH7 (atonal bHLH transcription factor 7): (cell type enhanced, 17.8 nCPM)
- SMPDL3B (sphingomyelin phosphodiesterase acid like 3B): (cell type enhanced, 6.3 nCPM)
- C3orf52 (chromosome 3 open reading frame 52): (cell type enhanced, 25.1 nCPM)
- KLK4 (kallikrein related peptidase 4): (group enriched, 1.3 nCPM)
- POU2F3 (POU class 2 homeobox 3): (cell type enhanced, 2.0 nCPM)
- NPSR1 (neuropeptide S receptor 1): (cell type enhanced, 164.6 nCPM)
- VWC2L (von Willebrand factor C domain containing 2 like): (cell type enhanced, 458.1 nCPM)
- KCNJ15 (potassium inwardly rectifying channel subfamily J member 15): (cell type enhanced, 1.5 nCPM)
- KISS1 (KiSS-1 metastasis suppressor): (cell type enhanced, 2.4 nCPM)
- CD164L2 (CD164 molecule like 2): (cell type enhanced, 4.7 nCPM)
- COL12A1 (collagen type XII alpha 1 chain): (cell type enhanced, 409.1 nCPM)
- CCDC80 (coiled-coil domain containing 80): (cell type enhanced, 53.2 nCPM)
- SLC9C1 (solute carrier family 9 member C1): (cell type enhanced, 30.7 nCPM)
- GPRIN2 (G protein regulated inducer of neurite outgrowth 2): (cell type enhanced, 6.0 nCPM)
- OLFM3 (olfactomedin 3): (cell type enhanced, 1544.0 nCPM)
- GRM4 (glutamate metabotropic receptor 4): (cell type enhanced, 165.8 nCPM)
- GFY (golgi associated olfactory signaling regulator): (cell type enhanced, 1.2 nCPM)
- ANKS4B (ankyrin repeat and sterile alpha motif domain containing 4B): (cell type enhanced, 6.5 nCPM)
- SMIM43 (small integral membrane protein 43): (cell type enriched, 177.8 nCPM)
- RAB38 (RAB38, member RAS oncogene family): (cell type enhanced, 19.7 nCPM)
- TTC24 (tetratricopeptide repeat domain 24): (cell type enhanced, 1.1 nCPM)
- PIWIL1 (piwi like RNA-mediated gene silencing 1): (group enriched, 14.9 nCPM)
- FABP12 (fatty acid binding protein 12): (cell type enriched, 1.6 nCPM)
- SEMA3E (semaphorin 3E): (cell type enhanced, 506.8 nCPM)
- CYP2C19 (cytochrome P450 family 2 subfamily C member 19): (cell type enhanced, 1.0 nCPM)
- OR51I2 (olfactory receptor family 51 subfamily I member 2): (cell type enhanced, 4.6 nCPM)
- LINC02218 (long independently transcribed non-coding RNA 2218): (group enriched, 67.9 nCPM)
- GNAT3 (G protein subunit alpha transducin 3): (cell type enriched, 15.0 nCPM)
- MYH3 (myosin heavy chain 3): (cell type enhanced, 11.3 nCPM)
- IRAG2 (inositol 1,4,5-triphosphate receptor associated 2): (cell type enhanced, 163.9 nCPM)
- HS3ST4 (heparan sulfate-glucosamine 3-sulfotransferase 4): (cell type enhanced, 914.5 nCPM)
- AIRE (autoimmune regulator): (cell type enhanced, 9.8 nCPM)
- KRTAP5-11 (keratin associated protein 5-11): (cell type enhanced, 9.9 nCPM)
- CDCP1 (CUB domain containing protein 1): (cell type enhanced, 64.2 nCPM)
- NXPH2 (neurexophilin 2): (group enriched, 354.8 nCPM)
